JNJ-7777120
Homo sapiens, Probes & Drugs

Targets (4):
- HRH1 (histamine receptor H1): biochemical pActivity 6.01; cellular pActivity 4.33
- HRH2 (histamine receptor H2): biochemical pActivity 5.07
- HRH3 (histamine receptor H3): biochemical pActivity 5.47; cellular pActivity 5.7
- HRH4 (histamine receptor H4): antagonist; biochemical pActivity 8.3; cellular pActivity 7.85
